# GOBP_CELL_CYCLE_PHASE_TRANSITION

Organism: Homo sapiens
Source: MSigDB 2026.2.Hs, GO biological process

cell cycle phase transition

Members (546):
ABCB1, ABRAXAS1, ACTB, ACTL6A, ACTL6B, ACVR1, ACVR1B, ADAM17, ADAMTS1, AIF1, AKAP8, AKAP8L, AKT1, AMBRA1, ANAPC1, ANAPC11, ANAPC15, ANAPC2, ANAPC4, ANAPC5, ANAPC7, ANKRD17, ANLN, APBB1, APBB2,
APC, APPL1, APPL2, ARID1A, ARID1B, ARID2, ARPP19, ATAD5, ATF2, ATF5, ATM, ATP2B4, ATR, ATRIP, AURKA, AURKB, AURKC, AVEN, BABAM1, BABAM2, BARD1, BCAT1, BCL7A, BCL7B, BCL7C,
BIRC5, BLM, BRCA1, BRCA2, BRCC3, BRD4, BRD7, BRIP1, BRSK1, BRSK2, BUB1, BUB1B, BUB3, CACNB4, CACUL1, CAMK2A, CCAR2, CCDC57, CCL2, CCNA1, CCNA2, CCNB1, CCNB2, CCNB3, CCND1,
CCND2, CCND3, CCNE1, CCNE2, CCNF, CCNG1, CCNG2, CCNH, CCNI, CCNI2, CCNJ, CCNJL, CCNO, CCNP, CCNQ, CCNY, CDC14A, CDC14B, CDC14C, CDC16, CDC20, CDC23, CDC25A, CDC25B, CDC25C,
CDC27, CDC34, CDC45, CDC5L, CDC6, CDC7, CDC73, CDCA8, CDK1, CDK10, CDK14, CDK2, CDK2AP2, CDK3, CDK4, CDK5, CDK5RAP2, CDK5RAP3, CDK6, CDK7, CDKN1A, CDKN1B, CDKN1C, CDKN2A, CDKN2B,
CDKN2C, CDKN2D, CDKN3, CDT1, CENPE, CENPF, CEP63, CHEK1, CHEK2, CHFR, CHMP2A, CHMP4B, CHMP4C, CHMP7, CKS1B, CKS2, CLASP1, CLASP2, CLOCK, CLSPN, CPAP, CPSF3, CRLF3, CRY1, CTDP1,
CUL1, CUL2, CUL3, CUL4A, CUL4B, CUL5, CYP1A1, DACT1, DBF4, DBF4B, DCUN1D3, DDB1, DDR2, DDRGK1, DDX3X, DGKZ, DLG1, DLGAP5, DNA2, DNM2, DONSON, DOT1L, DPF1, DPF2, DPF3,
DTL, DTX3L, DUSP1, DYNC1H1, DYNC1I1, DYNC1I2, DYNC1LI1, DYNLL1, DYNLL2, DYNLRB1, DYNLRB2, DYNLT1, DYNLT3, DYRK3, E2F1, E2F3, E2F7, EGFR, EIF2AK4, EIF4E, EIF4EBP1, EIF4G1, EME1, EME2, ENSA,
EPS8, ERCC2, ERCC3, ERCC6, ESPL1, ETAA1, EZH2, FAM107A, FANCD2, FBXL15, FBXL7, FBXO31, FBXO4, FBXO43, FBXO5, FBXO6, FBXW7, FEM1B, FGF10, FHL1, FOXM1, FOXN3, FZR1, GEN1, GFI1B,
GLI1, GNB1L, GPNMB, GPR132, GPR15LG, GSPT1, GTPBP4, H2AX, HASPIN, HECW2, HEXIM2, HINFP, HORMAD1, HORMAD2, HUS1, HUS1B, ID2, IER3, IK, INCENP, ING4, INHBA, INIP, INO80, INTS3,
INTS7, JADE1, KANK2, KCNA5, KCNH5, KDM8, KHDRBS1, KIF14, KLF11, KLF4, KLHL18, KLHL22, KMT2E, KNL1, KNTC1, LATS1, LATS2, LCMT1, LSM10, LSM11, LYN, MACROH2A1, MAD1L1, MAD2L1, MAD2L1BP,
MAD2L2, MAP3K11, MAP3K20, MAPK15, MARK3, MASTL, MBLAC1, MBTPS1, MDC1, MELK, MIIP, MIR10A, MIR133A1, MIR133B, MIR137, MIR15A, MIR15B, MIR16-1, MIR193A, MIR195, MIR19B1, MIR208A, MIR214, MIR221, MIR222,
MIR26A1, MIR29A, MIR29B1, MIR29C, MIR30C2, MIR362, MIR372, MIR451A, MIR495, MIR503, MIR515-1, MIR519D, MIR520A, MIR520H, MIR638, MIR873, MIR892B, MLF1, MN1, MNAT1, MOS, MRE11, MRNIP, MTBP, MUC1,
MUS81, MYC, MYO16, NABP1, NABP2, NAE1, NANOGP8, NBN, NDC80, NEK1, NEK10, NEK11, NEK2, NEK6, NES, NOP53, NPAT, NPM1, NPM2, NSMCE2, NUF2, PABIR1, PAF1, PAGR1, PARP9,
PAXIP1, PBRM1, PDIK1L, PHF10, PHF8, PHOX2B, PIAS1, PIM1, PIM2, PINX1, PKD1, PKD2, PKMYT1, PKP3, PLCB1, PLCG2, PLK1, PLK2, PLK3, PLK5, POLE, PPME1, PPP1R10, PPP1R9B, PPP2CA,
PPP2R2D, PPP6C, PRAP1, PRKDC, PRMT2, PRP4K, PRPF19, PSMA1, PSMA2, PSMA3, PSMA4, PSMA5, PSMA6, PSMA7, PSMB1, PSMB2, PSMB3, PSMB4, PSMB5, PSMB6, PSMB7, PSME1, PSME2, PSME3, PTEN,
PTENP1-AS, PTPN6, PTPRC, RAB11A, RAD1, RAD17, RAD21, RAD50, RAD51, RAD51B, RAD51C, RAD9A, RAD9B, RASSF1, RB1, RBBP8, RBL1, RBL2, RBX1, RCC1, RCC2, RDX, RFC2, RFC3, RFC4,
RFC5, RFPL1, RFWD3, RGCC, RHNO1, RINT1, RIOK2, RPA2, RPA4, RPS27L, RPS6KB1, RPTOR, RRM1, RRM2, RRM2B, SACK1D, SASS6, SDE2, SETMAR, SIRT2, SIX3, SKA1, SKA3, SKP1, SKP2,
SLFN11, SMARCA2, SMARCA4, SMARCB1, SMARCC1, SMARCC2, SMARCD1, SMARCD2, SMARCD3, SMARCE1, SOX2, SPAST, SPC24, SPC25, SPDL1, SPDYA, STIL, STK35, STK38, STOX1, STXBP4, SUSD2, TACC3, TAF1, TAF2,
TAOK1, TAOK2, TAOK3, TBX2, TCF3, TCIM, TELO2, TERT, TEX14, TFAP4, TFDP1, TFDP3, TGFB1, TICRR, TIMELESS, TIPIN, TIPRL, TM4SF5, TMEM14B, TMSB4X, TOPBP1, TP53, TP53BP1, TP63, TPD52L1,
TPR, TRIAP1, TRIM39, TRIM71, TRIP13, TSNAX, TTI1, TTI2, TTK, UBD, UBE2A, UBE2C, UBE2E2, UBE2L3, UBE2S, UFL1, UIMC1, UPF1, USH1C, USP17L2, USP22, USP26, USP28, USP29, USP37,
USP44, USP50, VPS4A, VPS4B, WAC, WDR76, WEE1, XPC, XRCC3, ZC3H12D, ZFP36L1, ZFP36L2, ZFYVE19, ZNF16, ZNF207, ZNF324, ZNF655, ZNF830, ZW10, ZWILCH, ZWINT

Exact source: GO:0044770
